mitochondrial ribosome binding
Danio rerio, Gene Ontology annotations

Binding to a mitochondrial ribosome.

Identifier: GO:0097177
Parent terms: is a ribosome binding
Child terms with annotated genes: mitochondrial large ribosomal subunit binding (1)
Aspect: molecular function
Evidence codes: IEA electronic annotation; ISS sequence or structural similarity

Genes annotated directly (2):
- tmem223 (transmembrane protein 223): enables, ISS
- taco1 (translational activator of mitochondrially encoded cytochrome c oxidase I): enables, IEA

Further genes annotated to more specific terms (1):
malsu1
